Aerodramus vulcanorum: curated Gene Ontology annotations
Source: UniProt-GOA
Evidence codes: ISS sequence or structural similarity

mitochondrial inner membrane (cellular component, GO:0005743)
- MT-CYB (Cytochrome b): located in, ISS
